Curated Gene Ontology annotations of one organism
Evidence codes: ISS sequence or structural similarity

mitochondrial inner membrane (cellular component, GO:0005743)
- MT-CYB (Cytochrome b): located in, ISS

Organism: Myotis volans
